Organism: Homo sapiens
Source: Probes & Drugs

Targets (13):
- ALDH1A1 (aldehyde dehydrogenase 1 family member A1): biochemical pActivity 4.45
- BLM (BLM RecQ like helicase): biochemical pActivity 4.75
- FFP: biochemical pActivity 4.45
- GLA (galactosidase alpha): biochemical pActivity 4.8
- HPGD (15-hydroxyprostaglandin dehydrogenase): biochemical pActivity 4.5
- HSD17B10 (hydroxysteroid 17-beta dehydrogenase 10): biochemical pActivity 4.5
- KDM4E (lysine demethylase 4E): biochemical pActivity 4.4
- KMT2A (lysine methyltransferase 2A): biochemical pActivity 4.65
- L3MBTL1 (L3MBTL histone methyl-lysine binding protein 1): biochemical pActivity 4.65
- MEN1 (menin 1): biochemical pActivity 4.65
- POLB (DNA polymerase beta): biochemical pActivity 5.55
- PTPN11 (protein tyrosine phosphatase non-receptor type 11): biochemical pActivity 4.75
- TDP1 (tyrosyl-DNA phosphodiesterase 1): biochemical pActivity 4.65

Compound: PD231187
